fibrodysplasia ossificans progressiva
Rattus norvegicus, Rat Genome Database disease ontology annotations

A connective tissue disease that is characterized by progressive ossification of skeletal muscle, fascia, tendons, and ligaments and has material basis in heterozygous mutation in the ACVR1 gene.

Identifier: DOID:13374
Synonyms: ACVR1-RELATED CONDITION; FOP; myositis ossificans progressiva; progressive myositis ossificans; progressive ossifying myositis; stone man syndrome
Parent terms: is a autosomal dominant disease; is a connective tissue disease
Evidence codes: ISO sequence orthology; ISS sequence or structural similarity

Genes annotated directly (3):
- Acvr1 (activin A receptor type 1): ISO from OMIM; ISO from ClinVar PMID:16642017; ISO PMID:26097044; 2 more
- Bmp4 (bone morphogenetic protein 4): ISS from MouseDO
- Bmpr2 (bone morphogenetic protein receptor type 2): ISO from ClinVar
